Organism: Xenopus laevis
Source: Gene Ontology annotations
Aspect: biological process
Evidence codes: IC inferred by curator; IEA electronic annotation

Genes annotated directly (1):
- ttr.L (transthyretin L homeolog): acts upstream of or within, IC PMID:11080066; IEA

GO term: thyroid hormone transport
The directed movement of thyroid hormone into, out of or within a cell, or between cells, by means of some agent such as a transporter or pore.
Identifier: GO:0070327
Parent terms: is a hormone transport
